increased tail pigmentation
Mus musculus, Mouse Genome Informatics, Mammalian Phenotype annotations of single-gene genotypes

visually detectable excess of pigment present on the tail surface

Identifier: MP:0011276
Synonyms: tail hyperpigmentation
Parent terms: is a hyperpigmentation; is a abnormal tail pigmentation

Genes whose perturbation gives this phenotype (14):
- Rps20 (ribosomal protein S20): Rps20<Mhdadsk4>/Rps20<+> PMID:18641651
- Rpl27a (ribosomal protein L27A): Rpl27a<Sfa>/Rpl27a<+> PMID:21674502
- Acd (adrenocortical dysplasia): Acd<acd>/Acd<acd>
- Gena100: Gena100/Gena100<+>
- Krt2 (keratin 2): Krt2<Mhdadsk2>/Krt2<Mhdadsk2> PMID:12533510; Krt2<Mhdadsk2>/Krt2<+> PMID:12533510
- Rps19 (ribosomal protein S19): Rps19<Mhdadsk3>/Rps19<+> PMID:12533510
- Rad50 (RAD50 double strand break repair protein): Rad50<tm4.1Jpt>/Rad50<+> PMID:24532689
- Krt76 (keratin 76): Krt76<tm1a(KOMP)Wtsi>/Krt76<tm1a(KOMP)Wtsi> PMID:24721909
- Trp53 (transformation related protein 53): Trp53<tm1.1Tldo>/Trp53<+> PMID:23770245; Trp53<tm1.1Tldo>/Trp53<tm1.1Tldo> PMID:23770245
- Mhdadsk6: Mhdadsk6/Mhdadsk6<+> PMID:12533510
- Nf1 (neurofibromin 1): Nf1<Mhdadsk9>/Nf1<+> PMID:12533510
- Gnaq (guanine nucleotide binding protein, alpha q polypeptide): Gnaq<Mhdadsk1>/Gnaq<+>; Gnaq<Mhdadsk10>/Gnaq<+> PMID:12533510; Gnaq<Mhdadsk1>/Gnaq<Mhdadsk1>; 2 more
- Gna11 (guanine nucleotide binding protein, alpha 11): Gna11<Mhdadsk7>/Gna11<+> PMID:12533510; Gna11<Mhdadsk7>/Gna11<Mhdadsk7> PMID:12533510; Gna11<em1Mman>/Gna11<em1Mman> PMID:28194446; 1 more
- Cbl (Cbl proto-oncogene): Cbl<tm2Wlan>/Cbl<tm2Wlan> PMID:16211006; Cbl<tm1Ddlb>/Cbl<tm2Wlan> PMID:16211006
